Transcription factor: TGIF2LX (TGFB induced factor homeobox 2 like X-linked)
Species: Homo sapiens
Database: TransmiR v3, ChIP-seq

Level 1: binding at a predicted promoter (3):
hsa-mir-1302-10 hsa-mir-12136 hsa-mir-6859-2

Level 2: binding at a promoter supported by high-throughput data (2):
hsa-mir-4485, hsa-mir-6859-3
